cardiac conduction
Danio rerio, ZFIN single-gene phenotypes, by affected structure or process

Transfer of an organized electrical impulse across the heart to coordinate the contraction of cardiac muscles. The process begins with generation of an action potential (in the sinoatrial node (SA) in humans) and ends with a change in the rate, frequency, or extent of the contraction of the heart muscles.

Identifier: GO:0061337
Parent terms: is a regulation of heart contraction
Child terms with annotated genes: cell communication involved in cardiac conduction (7); regulation of heart rate by cardiac conduction (1)
Aspect: biological process

Genes whose perturbation gives this phenotype (12):
- atp1a1a.1 (ATPase Na+/K+ transporting subunit alpha 1a, tandem duplicate 1): (decreased process quality) atp1a1a.1<tx218/tx218> ZDB-PUB-180512-10
- cacna1c (calcium voltage-gated channel subunit alpha1 C): (rhythm quality) cacna1c<m458/m458> (AB) ZDB-PUB-970210-24; (rhythm quality) cacna1c<m379/m379> (AB) ZDB-PUB-970210-24; (rhythm quality) cacna1c<m231/m231> ZDB-PUB-970210-24
- erbb2 (erb-b2 receptor tyrosine kinase 2): (process quality) erbb2<st61/st61>; s878Tg ZDB-PUB-101101-3
- gin: (disrupted) gin<m47/m47> (SING) ZDB-PUB-970210-24; (disrupted) gin<m739/m739> (AB) ZDB-PUB-970210-24; (disrupted) gin<m155/m155> (AB) ZDB-PUB-970210-24
- kcnh6a (potassium voltage-gated channel subfamily H member 6a): (increased duration) kcnh6a<s290/+> ZDB-PUB-070711-4; (rhythm quality) kcnh6a<m230/m230> (AB) ZDB-PUB-970210-24; (decreased rate) WT + MO2-kcnh6a ZDB-PUB-100330-29; 1 more
- mcu (mitochondrial calcium uniporter): (disrupted) mcu<la2434/la2434> ZDB-PUB-210112-3
- myl7 (myosin, light chain 7, regulatory): (disrupted) myl7<m225/m225> (AB) ZDB-PUB-970210-24
- notch1b (notch receptor 1b): (rate) WT + MO2-notch1b ZDB-PUB-060227-6
- plekha7a (pleckstrin homology domain containing A7a): (disrupted) AB + MO1-plekha7a ZDB-PUB-110609-40
- popdc2 (popeye domain cAMP effector 2): (disrupted) s878Tg + MO1-popdc2 ZDB-PUB-120202-12; (disrupted) WT + MO1-popdc2 ZDB-PUB-120202-12
- tnnc1a (troponin C type 1a (slow)): (disrupted) tnnc1a<m656/m656> (AB) ZDB-PUB-970210-24
- ttn.2 (titin, tandem duplicate 2): (irregular rhythm) ttn.2<sfc9/+> ZDB-PUB-181020-7

Further genes annotated to more specific terms (5):
neurl1aa, cand1, spen, prrx1a, hspd1
